oxygen consumption decreased WBPhenotype:0002163
Caenorhabditis elegans, WormEnrichr library RNAi Phenotypes WormBase 2018

Set type: genes associated with a phenotype

Genes (18):
- acox-1.3 (Acyl-coenzyme A oxidase acox-1.3)
- sdhb-1 (Succinate dehydrogenase)
- spg-7 (AFG3-like protein spg-7)
- sdha-1 (Succinate dehydrogenase)
- acs-4 (long-chain-fatty-acid--CoA ligase)
- acox-1.4 (Acyl-coenzyme A oxidase acox-1.4)
- acs-5 (Long-chain-fatty-acid--CoA ligase)
- lid-1 (AB hydrolase-1 domain-containing protein;Abhydrolase domain-containing protein lid-1)
- acox-1.2 (Acyl-coenzyme A oxidase acox-1.2)
- mev-1 (Succinate dehydrogenase cytochrome b560 subunit, mitochondrial)
- atgl-1 (PNPLA domain-containing protein;Patatin-like phospholipase domain-containing protein atgl-1)
- cpt-6 (Choline/carnitine acyltransferase domain-containing protein)
- gstk-1 (Glutathione S-transferase kappa 1)
- cox-5B (COX5B-domain-containing protein)
- sdha-2 (Succinate dehydrogenase)
- frh-1 (Frataxin, mitochondrial)
- gstk-2 (Glutathione s-transferase kappa 2)
- sdhd-1 (Putative succinate dehydrogenase)
